Integrins in angiogenesis
Mus musculus, NCI-Nature Pathway Interaction Database, Enrichment Map gene sets

Note: members projected from human orthologs

Genes (62):
- Kdr (kinase insert domain protein receptor)
- Ilk (integrin linked kinase)
- Col6a1 (collagen, type VI, alpha 1)
- Ptpn11 (protein tyrosine phosphatase, non-receptor type 11)
- Col11a2 (collagen, type XI, alpha 2)
- Col5a2 (collagen, type V, alpha 2)
- Col4a4 (collagen, type IV, alpha 4)
- Pxn (paxillin)
- Akt1 (Akt serine/threonine kinase 1)
- Rock1 (Rho-associated coiled-coil containing protein kinase 1)
- Csf1r (colony stimulating factor 1 receptor)
- Cdkn1b (cyclin dependent kinase inhibitor 1B)
- Spp1 (secreted phosphoprotein 1)
- Itgb3 (integrin beta 3)
- Mapk3 (mitogen-activated protein kinase 3)
- Fgf2 (fibroblast growth factor 2)
- Bcar1 (breast cancer anti-estrogen resistance 1)
- Csf1 (colony stimulating factor 1 (macrophage))
- Col4a1 (collagen, type IV, alpha 1)
- Sdc1 (syndecan 1)
- Vcl (vinculin)
- Casp8 (caspase 8)
- Pik3r1 (phosphoinositide-3-kinase regulatory subunit 1)
- Vav3 (vav guanine nucleotide exchange factor 3)
- Adgra2 (adhesion G protein-coupled receptor A2)
- Vtn (vitronectin)
- Col6a3 (collagen, type VI, alpha 3)
- Col1a1 (collagen, type I, alpha 1)
- Col7a1 (collagen, type VII, alpha 1)
- Pik3c2a (phosphatidylinositol-4-phosphate 3-kinase catalytic subunit type 2 alpha)
- Col4a5 (collagen, type IV, alpha 5)
- Vegfa (vascular endothelial growth factor A)
- Col6a2 (collagen, type VI, alpha 2)
- Fn1 (fibronectin 1)
- Col4a6 (collagen, type IV, alpha 6)
- F11r (F11 receptor)
- Col2a1 (collagen, type II, alpha 1)
- Rac1 (Rac family small GTPase 1)
- Col5a1 (collagen, type V, alpha 1)
- Igf1r (insulin-like growth factor I receptor)
- Pik3ca (phosphatidylinositol-4,5-bisphosphate 3-kinase catalytic subunit alpha)
- Col3a1 (collagen, type III, alpha 1)
- Irs1 (insulin receptor substrate 1)
- Col11a1 (collagen, type XI, alpha 1)
- Tln1 (talin 1)
- Col4a3 (collagen, type IV, alpha 3)
- Mapk1 (mitogen-activated protein kinase 1)
- Src (src proto-oncogene, non-receptor tyrosine kinase)
- Pi4ka (phosphatidylinositol 4-kinase alpha)
- Ptk2b (PTK2 protein tyrosine kinase 2 beta)
- Edil3 (EGF-like repeats and discoidin I-like domains 3)
- Itgav (integrin alpha V)
- Cbl (Cbl proto-oncogene)
- Mfge8 (milk fat globule EGF and factor V/VIII domain containing)
- Tgfbr2 (transforming growth factor, beta receptor II)
- Ptk2 (PTK2 protein tyrosine kinase 2)
- Rhoa (ras homolog family member A)
- Igf1 (insulin-like growth factor 1)
- Hsp90aa1 (heat shock protein 90, alpha (cytosolic), class A member 1)
- Col1a2 (collagen, type I, alpha 2)
- Angptl3 (angiopoietin-like 3)
- Pi4kb (phosphatidylinositol 4-kinase beta)
